CLIP1 (Homo sapiens): relations recorded in curated interaction databases

CLIP1 interacts with ACAA2 (BioGRID) [PMID 35271311]; ACTR10 (BioGRID) [PMID 35271311]; ACTR1A (BioGRID) [PMID 35271311]; ACTR1B (BioGRID) [PMID 35271311]; AGAP3 (BioGRID) [PMID 34079125]; AGPAT1 (BioGRID) [PMID 33961781]; AKAP9 (BioGRID) [PMID 35271311]; ALDH1B1 (BioGRID) [PMID 35271311]; AMOT (IntAct/BioGRID) [PMID 24255178]; ATP5PF (BioGRID) [PMID 35271311]; BICD1 (BioGRID) [PMID 28718761]; BICD2 (BioGRID) [PMID 35271311]; BIN1 (BioGRID) [PMID 19004523, 26506308]; BIRC6 (BioGRID) [PMID 34079125]; BMP1 (IntAct/BioGRID) [PMID 28514442, 33961781]; BRCA1 (BioGRID) [PMID 26831064]; BUB3 (BioGRID) [PMID 22863883]; C18orf21 (BioGRID) [PMID 33961781]; CADPS (IntAct/BioGRID) [PMID 26186194, 28514442, 33961781]; CALM1 (BioGRID) [PMID 15840729]; CALM2 (BioGRID) [PMID 15840729]; CALM3 (BioGRID) [PMID 15840729]; CAMSAP1 (BioGRID) [PMID 34079125]; CAPZA2 (BioGRID) [PMID 35271311]; CAPZB (BioGRID) [PMID 35271311].
CLIP1 interacts with CCDC88A (BioGRID) [PMID 35271311]; CCR1 (BioGRID) [PMID 33961781]; CD2BP2 (BioGRID) [PMID 35831314]; CDC42 (BioGRID) [PMID 12110184]; CDK1 (BioGRID) [PMID 19687009, 35271311]; CFTR (IntAct) [PMID 31324722, 36012204]; CHD3 (BioGRID) [PMID 35831314]; CHD4 (BioGRID) [PMID 26344197]; CKAP2 (BioGRID) [PMID 34079125]; CLASP1 (BioGRID) [PMID 34079125, 35271311]; CLASP2 (BioGRID/HPRD) [PMID 11290329, 34079125, 35271311]; CLIP4 (IntAct/BioGRID) [PMID 23414517]; COX5A (BioGRID) [PMID 35271311]; CS (BioGRID) [PMID 35271311]; CSNK1E (IntAct/BioGRID) [PMID 32707033]; CSNK2B (IntAct) [PMID 20664522]; CUL3 (BioGRID) [PMID 35563538]; DAB2IP (IntAct/BioGRID) [PMID 28514442, 33961781]; DCAF15 (BioGRID) [PMID 31452512]; DCTN1 (IntAct/DIP/BioGRID/HPRD) [PMID 12789661, 16362039, 17828275, 17828277, 26638075, 34079125 and 1 more]; DCTN2 (BioGRID) [PMID 35271311]; DCTN3 (BioGRID) [PMID 35271311]; DCTN4 (BioGRID) [PMID 35271311]; DCTN5 (BioGRID) [PMID 35271311]; DIAPH1 (IntAct) [PMID 19114595].
CLIP1 interacts with DLAT (BioGRID) [PMID 35271311]; DNAJA2 (BioGRID) [PMID 34079125]; DPPA4 (BioGRID) [PMID 26687479]; DRG1 (BioGRID) [PMID 34079125]; DST (IntAct) [PMID 26496610]; DYNC1H1 (IntAct/BioGRID) [PMID 26496610, 35271311]; DYNC1I2 (BioGRID) [PMID 35271311]; DYNC1LI1 (BioGRID) [PMID 35271311]; DYNC1LI2 (BioGRID) [PMID 35271311]; DYNLRB1 (BioGRID) [PMID 35271311]; DYNLT1 (BioGRID) [PMID 35271311]; ECPAS (BioGRID) [PMID 34079125]; ELP1 (BioGRID) [PMID 34079125]; ELP4 (BioGRID) [PMID 34079125]; EPB41L2 (BioGRID) [PMID 35831314]; ETFB (BioGRID) [PMID 35271311]; EXOC4 (BioGRID) [PMID 34079125]; FAM50A (BioGRID) [PMID 35271311]; FBXO32 (BioGRID) [PMID 33462405]; G3BP1 (BioGRID) [PMID 35271311]; GORASP1 (IntAct/BioGRID) [PMID 28514442, 33961781]; GOT1 (BioGRID) [PMID 33961781]; GPS1 (BioGRID) [PMID 26344197]; HDAC6 (BioGRID) [PMID 24474193]; HEATR3 (BioGRID) [PMID 35271311].
CLIP1 interacts with HINT1 (BioGRID) [PMID 34079125]; HMMR (BioGRID) [PMID 34079125]; HNRNPA1L2 (BioGRID) [PMID 34079125]; HOOK3 (BioGRID) [PMID 35271311]; IARS2 (BioGRID) [PMID 34079125]; IQGAP1 (BIND/BioGRID/HPRD) [PMID 12110184, 15572129]; KBTBD4 (BioGRID) [PMID 33417871]; KIF15 (BioGRID) [PMID 34079125]; KIF2C (BioGRID) [PMID 35271311]; LDHA (BioGRID) [PMID 35271311]; LETM1 (BioGRID) [PMID 35271311]; MAEA (BioGRID) [PMID 22863883]; MAP7 (BioGRID) [PMID 34079125]; MAP7D1 (BioGRID) [PMID 34079125]; MAP7D2 (BioGRID) [PMID 34079125]; MAP7D3 (BioGRID) [PMID 34079125]; MAPRE1 (IntAct/DIP/BioGRID) [PMID 16455083, 17563362, 17828277, 24997520, 26496610, 27173435 and 2 more]; MAPRE2 (HPRD) [PMID 16455083]; MAPRE3 (IntAct/DIP/BioGRID) [PMID 17563362, 34079125]; MAPT (IntAct) [PMID 26269332]; MAST4 (BioGRID) [PMID 34079125]; MBNL1 (BioGRID) [PMID 33961781]; MDH2 (BioGRID) [PMID 35271311]; MTOR (BioGRID/HPRD) [PMID 12231510]; NANOG (BioGRID) [PMID 26687479].
CLIP1 interacts with NDC80 (IntAct) [PMID 20664522]; NDUFAF2 (BioGRID) [PMID 35271311]; NIN (BioGRID) [PMID 35271311]; NINL (BioGRID) [PMID 26485645]; NR3C1 (IntAct) [PMID 20195357]; NUP107 (BioGRID) [PMID 35271311]; NUP133 (BioGRID) [PMID 35271311]; NUP205 (BioGRID) [PMID 35271311]; NUP214 (BioGRID) [PMID 35271311]; NUP37 (BioGRID) [PMID 35271311]; NUP54 (BioGRID) [PMID 35271311]; NUP62 (BioGRID) [PMID 35271311]; NUP93 (BioGRID) [PMID 35271311]; NUP98 (BioGRID) [PMID 35271311]; OR2A4 (BioGRID) [PMID 33961781]; PACSIN2 (BioGRID) [PMID 35831314]; PAFAH1B1 (BioGRID/HPRD) [PMID 11940666, 12885786, 34079125, 35271311]; PCGF1 (BioGRID) [PMID 26687479]; PDE4DIP (BioGRID) [PMID 35271311]; PDHB (BioGRID) [PMID 35271311]; PKLR (BioGRID) [PMID 35271311]; PKM (BioGRID) [PMID 35271311]; PLEKHA5 (BioGRID) [PMID 34079125]; PLK1 (IntAct) [PMID 20664522]; PNPT1 (BioGRID) [PMID 35271311].
CLIP1 interacts with POLR2B (BioGRID) [PMID 35831314]; POU5F1 (BioGRID) [PMID 26687479]; PPIF (BioGRID) [PMID 35271311]; PPP2R2B (BioGRID) [PMID 33961781]; PPP6C (BioGRID) [PMID 35271311]; PPP6R3 (BioGRID) [PMID 35271311]; PRKAR2A (BioGRID) [PMID 35271311]; PSMC2 (BioGRID) [PMID 22863883]; RABEP1 (BioGRID) [PMID 33961781]; RABEP2 (BioGRID) [PMID 33961781]; RAC1 (BioGRID) [PMID 12110184]; RAF1 (BioGRID) [PMID 36244648]; RANBP2 (BioGRID) [PMID 35271311]; RANGAP1 (BioGRID) [PMID 35271311]; REL (IntAct/BioGRID) [PMID 32296183]; RGPD3 (BioGRID) [PMID 35271311]; RHOA (BioGRID) [PMID 35271311]; RHOC (IntAct) [PMID 19114595]; RIGI (BioGRID) [PMID 32513696]; RPS6KA3 (BioGRID) [PMID 34079125]; RUNDC3A (IntAct/BioGRID) [PMID 28514442, 33961781]; SERBP1 (IntAct/BioGRID) [PMID 30021884]; SF3B3 (BioGRID) [PMID 34079125]; SIRT2 (BioGRID) [PMID 34079125]; SLAIN1 (BioGRID) [PMID 34079125].
CLIP1 interacts with SLAIN2 (BioGRID) [PMID 34079125]; SLCO1A2 (BioGRID) [PMID 28514442, 33961781]; SLK (BioGRID) [PMID 35271311]; SRRT (BioGRID) [PMID 33961781]; SSUH2 (BioGRID) [PMID 33961781]; SYCE1 (BioGRID) [PMID 33961781]; TCHP (BioGRID) [PMID 34079125]; TEX9 (BioGRID) [PMID 34079125]; TNPO1 (BioGRID) [PMID 35271311]; TRAP1 (BioGRID) [PMID 35271311]; TRIM36 (BioGRID) [PMID 34079125]; TRIM67 (BioGRID) [PMID 36215168]; TSC22D2 (BioGRID) [PMID 27337956]; TUBA1A (IntAct/DIP/BioGRID) [PMID 16455083, 17563362]; TUBA3C (IntAct/DIP) [PMID 17563362]; TUBA3D (IntAct/DIP) [PMID 17563362]; TUBA4A (IntAct) [PMID 16455083]; TUBA8 (IntAct/DIP) [PMID 17563362]; TUBB (IntAct/DIP/BioGRID) [PMID 16455083, 17563362]; TUBB1 (IntAct/DIP) [PMID 17563362]; TUBB3 (IntAct/DIP) [PMID 17563362]; TUBB4B (BioGRID) [PMID 35271311]; UBE2I (BioGRID) [PMID 35271311]; UBE2M (BioGRID) [PMID 28581483]; UQCRFS1 (BioGRID) [PMID 35271311].
CLIP1 interacts with VIRMA (BioGRID) [PMID 29507755]; YWHAE (BioGRID) [PMID 35271311]; YWHAZ (BioGRID) [PMID 35271311]; ZNF598 (BioGRID) [PMID 28685749]; ZRANB1 (BioGRID) [PMID 35944360].
CLIP1 is in a complex with APC (CORUM) [PMID 15572129]; IQGAP1 (CORUM) [PMID 15572129].